GO term: monoamine:proton antiporter activity
Species: Bos taurus
Database: Gene Ontology annotations
Description: Enables the transfer of a solute or solutes from one side of a membrane to the other according to the reaction: H+(out) + monoamine(in) = H+(in) + monoamine(out).
Identifier: GO:0015311
Synonyms: monoamine:hydrogen antiporter activity
Parent terms: is a monoamine transmembrane transporter activity; is a proton transmembrane transporter activity; is a antiporter activity
Aspect: molecular function
Evidence codes: IBA biological aspect of ancestor; IDA direct assay; IEA electronic annotation

Genes annotated directly (2):
- SLC18A2 (solute carrier family 18 member A2): enables, IDA PMID:8307150; IBA
- SLC18A3 (solute carrier family 18 member A3): enables, IBA; IEA
